Organism: Homo sapiens
Source: Enrichr library OMIM Disease
Set type: genes associated with a disease
Resource: http://www.omim.org/downloads

Genes (13):
- LCA5 (lebercilin LCA5)
- CRB1 (crumbs cell polarity complex component 1)
- NMNAT1 (nicotinamide nucleotide adenylyltransferase 1)
- GUCY2D (guanylate cyclase 2D, retinal)
- RPGRIP1 (RPGR interacting protein 1)
- AIPL1 (AIP like 1 HSP90 co-chaperone)
- RPE65 (retinoid isomerohydrolase RPE65)
- RD3 (RD3 regulator of GUCY2D)
- CEP290 (centrosomal protein 290)
- SPATA7 (spermatogenesis associated 7)
- IMPDH1 (inosine monophosphate dehydrogenase 1)
- RDH12 (retinol dehydrogenase 12)
- CRX (cone-rod homeobox)

Gene set: leber amaurosis
